# Corneal astigmatism

Organism: Homo sapiens
Source: Harmonizome dataset GWAS Catalog SNP-Phenotype Associations
Set type: phenotype
Association: gene-phenotype associations by manual GWAS curation
Measurement: genetic association by data aggregation from genome-wide association and other genetic association studies

Genes (14):
PDGFRA VAX2 DNAH5 MAML2 RPL22P13 SMPDL3B BICC1 LMO7 MEG9 SUCLG2 KCNE3 CHSY1 THSD7B USP53

Link: https://www.ebi.ac.uk/gwas/search?query=Corneal astigmatism
